# Carvajal syndrome

Organism: Rattus norvegicus
Source: Alliance of Genome Resources disease annotations
Evidence codes: IEA electronic annotation

A Naxos disease that is characterized by dilated cardiomyopathy, woolly hair, and keratoderma that has material basis in homozygous mutation in the desmoplakin gene on chromosome 6p24.

Associated genes (1):
- Dsp (desmoplakin): implicated via orthology, IEA based on DSP (Hsa), Dsp (Mmu)

Identifier: DOID:0090128
Synonyms: ARRHYTHMOGENIC CARDIOMYOPATHY WITH WOOLY HAIR AND KERATODERMA; DCWHK; dilated cardiomyopathy with woolly hair and keratoderma; dilated cardiomyopathy, woolly hair, keratoderma; Epidermolytic palmoplantar keratoderma, woolly hair, and dilated cardiomyopathy; palmoplantar keratoderma with left ventricular cardiomyopathy and woolly hair
Parent terms: is a palmoplantar keratoderma and woolly hair; is a Naxos disease; is a dilated cardiomyopathy; is a syndrome
